# Insulin-Resistant Diabetes Mellitus, with Acanthosis Nigricans

Organism: Rattus norvegicus
Source: Rat Genome Database disease ontology annotations
Evidence codes: ISO sequence orthology

Genes annotated directly (2):
- Insr (insulin receptor): ISO from CTD; ISO from OMIM; ISO from ClinVar PMID:10933564
- Lmna (lamin A/C): ISO from ClinVar PMID:15919811

Identifier: DOID:9001751
Synonyms: Diabetes Mellitus, Insulin-Resistant, with Acanthosis Nigricans, Type A; INSULIN RECEPTOR, DEFECT IN, WITH INSULIN-RESISTANT DIABETES MELLITUS AND ACANTHOSIS NIGRICANS; Insulin Receptor Defect with Insulin-Resistant Diabetes Mellitus and Acanthosis Nigricans; INSULIN-RESISTANT DIABETES MELLITUS AND ACANTHOSIS NIGRICANS; IRAN, Type A
Parent terms: is a acanthosis nigricans; is a Insulin Resistance; is a diabetes mellitus
